Organism: Mus musculus
Source: Gene Ontology annotations
Aspect: biological process
Evidence codes: IMP mutant phenotype

Genes annotated directly (1):
- Pfkm (phosphofructokinase, muscle): acts upstream of or within, IMP (occurs in skeletal muscle tissue) PMID:19696889

GO term: glycolysis from storage polysaccharide through glucose-1-phosphate
The chemical reactions and pathways resulting in the breakdown of a storage polysaccharide into pyruvate through a glucose-1-phosphate intermediate, with the concomitant production of a small amount of ATP and the reduction of NAD to NADH.
Identifier: GO:0093001
Parent terms: is a polysaccharide catabolic process; is a glycolytic process through glucose-1-phosphate
